Organism: Homo sapiens
Source: miEAA, miRWalk Organs mature

microRNAs (1):
- hsa-miR-375-3p

microRNA set: Endoderm
